Organism: Mus musculus
Source: Gene Ontology annotations (part 2 of 4)
Aspect: cellular component
Evidence codes: IBA biological aspect of ancestor; IDA direct assay; IEA electronic annotation; IEP expression pattern; IGI genetic interaction; IMP mutant phenotype; IPI physical interaction; ISA sequence alignment; ISO sequence orthology; ISS sequence or structural similarity; NAS non-traceable author statement; TAS traceable author statement

Genes annotated directly, continued:
- Hprt1: is active in, IDA PMID:819300; IBA | located in, IEA; ISO
- Hsd17b1: is active in, IDA PMID:36830409; IBA | located in, IEA; ISO
- Hsh2d: located in, IDA PMID:15569688
- Hsp90aa1: is active in, IBA | located in, TAS PMID:12855682; IDA PMID:17923681; TAS; IEA; 1 more
- Hspa8: is active in, IBA | located in, IDA (part of Purkinje cell) PMID:16906134; TAS; ISO
- Ica1: located in, IDA PMID:11029035; IEA; ISO
- Idh1: is active in, IDA PMID:14327193; IDA PMID:18275837; IBA | located in, IDA PMID:12031902; IEA; ISO
- Idh2: located in, IDA PMID:18275837
- Idi1: is active in, IDA PMID:29352187
- Ido1: is active in, IDA PMID:19741271 | located in, IEA
- Ifi207: colocalizes with, ISO | is active in, IBA | located in, ISO
- Iftap: is active in, IBA | located in, IDA (part of testis) PMID:26703212; IDA (part of gonad germinal epithelium) PMID:26703212; IDA (part of spermatid; part of testis) PMID:30521625
- Igtp: located in, IDA PMID:8702776; ISO
- Ikbkg (inhibitor of kappaB kinase gamma): is active in, IEA; ISO | located in, ISO
- Il22ra2: located in, IDA PMID:12700595
- Inmt: is active in, IDA PMID:3350800; IBA | located in, IDA PMID:3350800; TAS; IEA; ISO
- Inpp5b (inositol polyphosphate-5-phosphatase B): is active in, IBA | located in, IDA PMID:9525932; IEA; ISO
- Ins1: located in, IDA PMID:21828338; TAS
- Ins2: located in, IDA PMID:21828338
- Iqcg: is active in, IDA PMID:27914912 | located in, IEA; ISO
- Ireb2: is active in, IBA | located in, IDA PMID:16144863
- Irgm2: is active in, IDA PMID:34078740 | located in, IEA; ISO
- Irs2: is active in, IBA | located in, IDA (part of type B pancreatic cell; part of islets of Langerhans) PMID:17636024; TAS; IEA; ISO
- Itfg2: located in, IDA (part of B cell; part of spleen) PMID:23997217
- Itk (IL2 inducible T cell kinase): located in, TAS; ISO; IEA
- Itpkb: located in, IDA PMID:15381088
- Itsn1: is active in, IDA PMID:31718706 | located in, TAS
- Itsn2: is active in, IDA PMID:31718706
- Jade1: located in, IDA (part of kidney tubule cell; existence starts and ends during mitotic M phase) PMID:24739512
- Jak2: is active in, IDA (part of macrophage) PMID:16025117; IBA | located in, TAS
- Jmjd6: located in, IDA PMID:21060799
- Jup: located in, IDA PMID:12847106
- Kcnip3: located in, IDA PMID:17189291; IDA PMID:22311982
- Khk: is active in, IDA PMID:26851500; IDA PMID:32733884
- Klc1 (kinesin light chain 1): located in, IDA PMID:9624122
- Klc2: located in, IDA PMID:9624122; ISO
- Kpna1: is active in, IEA; ISO | located in, NAS PMID:7892216; TAS; ISO
- Kpna2: located in, NAS PMID:7627554; TAS; ISO
- Kpna3 (karyopherin subunit alpha 3): located in, NAS PMID:20818336; TAS; IEA; ISO
- Kpna4: located in, NAS PMID:20818336; TAS; IEA
- Kpna6: located in, NAS PMID:20818336; TAS
- Kpna7: located in, NAS PMID:20818336; TAS
- Kpnb1: located in, NAS PMID:20818336; NAS PMID:7627554; NAS PMID:7892216; NAS PMID:9670026; 3 more
- Ksr2: is active in, IBA | located in, IDA PMID:19560418
- Kyat3 (kynurenine aminotransferase 3): is active in, IDA PMID:19029248
- Kynu: is active in, IMP PMID:10037484 | located in, IEA; ISO
- Lcmt1: located in, IDA PMID:23840384
- Ldha: is active in, IDA PMID:17572440 | located in, IDA (part of neuron; part of sympathetic nervous system) PMID:11980919; IEA; ISO
- Ldhb: is active in, IDA PMID:17572440 | located in, IEA; ISO
- Ldhc: is active in, IDA PMID:16582413 | located in, IEA; ISO
- Lgals8 (lectin, galactose binding, soluble 8): located in, ISS; IEA
- Lipe: is active in, IBA | located in, IDA PMID:15550674; IDA PMID:16804080; IDA PMID:17074755; IEA; 1 more
- Lncbate1: located in, IDA PMID:25921091; IEP PMID:25921091
- Lncbate10: located in, IDA PMID:28763438
- Lpin1: is active in, ISS; ISO
- Lpin2: is active in, IBA | located in, IDA PMID:19717560; IEA
- Lrrc23: is active in, IDA PMID:27914912; IBA
- Lrrk2: located in, IEA; ISO; ISO PMID:27798112
- Lyn: is active in, ISO | located in, TAS
- Lypla1: is active in, IDA PMID:22399288; IBA | located in, IDA PMID:22399288; IEA; ISO
- Lypla2: is active in, IBA; IEA; ISO | located in, IEA; ISO
- Lyplal1: is active in, IBA | located in, IDA PMID:22399288; IEA; ISO
- Lyst: located in, IDA PMID:9368050
- Magoh: located in, NAS PMID:21289489
- Magohb (mago homolog B, exon junction complex core component): located in, NAS PMID:21289489
- Malt1: located in, IDA PMID:16831874; TAS; IEA; ISO
- Map1a: is active in, IBA | located in, IDA PMID:11925566
- Map1b: is active in, IBA | located in, IDA (part of early embryonic cell (metazoa)) PMID:16885219; IDA (part of fibroblast) PMID:16885219; IEA; ISO
- Map1s: is active in, IBA | located in, IEA; ISO; ISS PMID:15528209
- Map2k1: located in, TAS PMID:19565474; TAS; IEA; ISO
- Map2k2: located in, TAS PMID:19565474; ISO
- Map2k6: is active in, IEA; ISO; ISO PMID:9768359 | located in, TAS; IEA; ISO
- Map3k1: is active in, IBA | located in, TAS; IEA
- Map3k12: located in, IDA PMID:8663324
- Map3k7: is active in, IEA; ISO | located in, TAS; ISO
- Mapk1 (mitogen-activated protein kinase 1): is active in, IDA PMID:22451653; ISO | located in, IDA (part of heart) PMID:11884367; TAS PMID:19565474; IDA PMID:22451653; IDA PMID:9447983; 2 more
- Mapk11: is active in, IMP PMID:20551513 | located in, TAS
- Mapk14: is active in, IDA PMID:21976273; ISO | located in, IDA (part of heart) PMID:11884367; TAS; ISO
- Mapk3 (mitogen-activated protein kinase 3): is active in, TAS PMID:19565474 | located in, TAS PMID:19565474; IDA (part of osteoclast) PMID:22451653
- Mapk7: located in, IDA (part of fibroblast) PMID:18347059; IEA; ISO
- Mapk8: located in, IDA (part of heart) PMID:11884367; TAS
- Mapk8ip1: located in, IDA (part of brain) PMID:10712642
- Mapk9: located in, IDA (part of heart) PMID:11884367; IEA; ISO; ISS PMID:18385140
- Mapt: located in, IDA (existence overlaps cellular response to heat; existence overlaps protein dephosphorylation; part of cerebral cortex neuron; existence overlaps cellular response to hydrogen peroxide; existence overlaps protein dephosphorylation) PMID:21131359; IEA; ISO
- Marchf7: located in, IDA (part of brain; part of epithelial cell) PMID:18410486; IEA; ISO
- Mat1a: is active in, IDA PMID:11320206; IBA
- Mcl1: located in, IDA PMID:16543145; IEA
- Mcrip2: is active in, IDA PMID:34088848
- Mdh1: is active in, IDA PMID:5770240; IBA | located in, ISO; IEA
- Mdm2: is active in, IEA; ISO | located in, TAS; ISO
- Mecp2: located in, IDA (part of astrocyte; part of cerebral cortex) PMID:15939091
- Mecr: located in, ISO PMID:9795230
- Mef2c (myocyte enhancer factor 2C): located in, ISS (part of CA1 field of hippocampus); ISO
- Meig1: is active in, IBA | located in, IDA (part of secondary spermatocyte) PMID:25715396
- Mgll: located in, IDA PMID:18096503; IEA
- Mid1ip1: is active in, IDA PMID:20457939; IBA | located in, IDA PMID:20457939
- Midn: located in, IDA (part of type B pancreatic cell) PMID:24187134; IDA (part of hepatocyte) PMID:24187134; IEA
- Mien1: is active in, IBA | located in, IDA PMID:17503775; IEA; ISO
- Mir208b (microRNA 208b): located in, IDA PMID:24137001
- Mkln1: located in, IDA PMID:18710924; IDA PMID:9724633; IEA; ISO
- Mmachc: is active in, IEA; ISO PMID:23270877 | located in, IEA
- Mmadhc: is active in, IEA; ISO PMID:23270877
- Mmp3: located in, IDA PMID:20969476
- Mndal: colocalizes with, ISO | is active in, IBA | located in, ISO
- Mocs2: is active in, IBA; ISO; ISO PMID:15073332 | located in, IEA; ISS; ISO
- Mocs3: is active in, ISO; ISO PMID:23593335 | located in, IEA; ISS; ISO
- Mov10: is active in, IBA | located in, IDA PMID:28662698; TAS; ISO
- Mpi: is active in, IDA PMID:12122025; IBA
- Mt1 (metallothionein 1): located in, IDA PMID:9358851; TAS
- Mthfd1: is active in, IDA PMID:15611115; IDA PMID:16150419; IBA | located in, IEA; ISO
- Mthfr: is active in, IDA PMID:11181567; IBA
- Mtmr2: located in, TAS; ISS; ISO; IEA
- Mtmr7: located in, IDA PMID:12890864; TAS; IEA; ISO
- Mtor: is active in, IEA; ISO | located in, IDA PMID:16915281; IDA (part of fibroblast) PMID:18347059; IEA; ISO
- Mtrr: is active in, IBA; ISO PMID:18221906 | located in, ISO
- Mup1: located in, IDA PMID:6643987
- Mvd: is active in, IDA PMID:12736493; IBA | located in, IDA PMID:12736493; IEA; ISO
- Mvk: is active in, IDA PMID:36189795; IBA; ISO | located in, IEA; ISO
- Myb: located in, IDA PMID:16162816; ISO
- Myd88: located in, IDA PMID:16751103; IEA; ISO
- N4bp1 (NEDD4 binding protein 1): located in, IDA PMID:32971525; IEA
- N4bp2: located in, IDA PMID:11717310
- Nadk: is active in, IMP PMID:28923496; IBA | located in, ISS PMID:11594753
- Nadsyn1: is active in, IDA PMID:25423279; IDA PMID:38239078; IMP PMID:38357931 | located in, IEA
- Nampt: is active in, IDA PMID:28752046 | located in, TAS
- Nanp: is active in, ISO; ISO PMID:16237198
- Nans: is active in, IDA PMID:10873658; ISO; IEA | located in, IDA PMID:10873658; IEA
- Naprt: is active in, IDA PMID:25223558; IBA | located in, ISS; IEA; ISO
- Naxd: located in, IDA PMID:24611804
- Naxe: located in, IDA PMID:24611804
- Nbea: is active in, IBA | located in, IDA PMID:11102458; TAS
- Ncf1: located in, TAS PMID:10891396; IEA; ISO; ISO PMID:10647999
- Ncf2: located in, IEA; ISO; ISO PMID:10647999
- Ndn: located in, IDA (part of brain) PMID:10965153; IDA (part of neuron of the forebrain; part of arcuate nucleus) PMID:22514318; ISO
- Nedd4: located in, IDA PMID:19794060; IDA PMID:9182527; IEA; ISO
- Nfatc2: located in, IDA PMID:31787876; IDA (part of T cell) PMID:8235597; IDA (part of thymus) PMID:8973343; TAS; 2 more
- Nfatc3: located in, IDA (part of CNS neuron (sensu Vertebrata); part of brain) PMID:20530871; ISO
- Nfatc4: located in, IDA PMID:16803872; IDA (part of fibroblast) PMID:17242187; IDA (part of CNS neuron (sensu Vertebrata); part of cochlear nucleus) PMID:18354019; IDA PMID:22586092; 2 more
- Nfe2l2: located in, IDA PMID:23043106; TAS; IEA; ISO
- Nfkb1: located in, IDA (part of thymocyte) PMID:11931770; IEA; ISO
- Nfkbia: is active in, IBA | located in, IDA PMID:11799106; IEA; ISO; ISO PMID:19414010
- Nfs1: is active in, IBA; ISO; ISO PMID:23593335 | located in, ISS; IEA; ISO
- Nfu1 (NFU1 iron-sulfur cluster scaffold): located in, IEA; ISO; ISO PMID:12915448
- Ngb: located in, IDA PMID:22659017; IEA
- Niban2: located in, IDA PMID:21148485; IEA; ISO
- Nin: located in, IDA (part of neuron) PMID:27565344
- Nisch (nischarin): located in, IDA PMID:11121431; IEA; ISO
- Nlrc4: located in, IDA PMID:22885697; TAS; IEA; ISO
- Nlrc5: is active in, IBA | located in, IDA PMID:20639463; IEA; ISO
- Nlrp3: is active in, ISO | located in, TAS; IEA
- Nlrp5: is active in, IBA | located in, IDA PMID:10433232
- Nlrp6 (NLR family, pyrin domain containing 6): is active in, ISS; IEA; ISO
- Nmnat2: is active in, IDA PMID:20126265; IMP PMID:30909324; IMP PMID:38282024 | located in, IEA; ISO
- Nmrk1: is active in, IDA PMID:28752046 | located in, IEA
- Nmrk2: is active in, IDA PMID:28752046 | located in, IEA
- Nnmt: is active in, IDA PMID:9464457; IBA | located in, IDA (part of liver) PMID:8845860; IEA; ISO
- Nod2 (nucleotide-binding oligomerization domain containing 2): is active in, IBA; ISO | located in, TAS; ISS; ISO
- Nos2: is active in, IBA | located in, TAS PMID:12855682; IEA; ISO
- Npm1: located in, IDA PMID:18809582
- Nr1i3: located in, IDA PMID:12885400
- Nr3c1: located in, IDA (part of liver) PMID:7914432; ISO; IEA
- Nr4a1: located in, IDA PMID:37001519; IEA; ISO
- Nt5c: is active in, IDA PMID:10681516; ISO; ISO PMID:10681516 | located in, IEA; ISO
- Nt5c1a: is active in, IBA; IEA; ISO PMID:11133996
- Nt5c1b: is active in, IDA PMID:11690631; IBA | located in, IDA PMID:11690631
- Nt5c2: is active in, IDA PMID:11690631; IBA; IEA; ISO PMID:21873433 | located in, IEA; ISO
- Nt5c3: is active in, ISO; ISO PMID:8557639
- Nt5dc3: located in, IDA PMID:15827139
- Ntaq1: is active in, IBA | located in, IDA PMID:19560421; IEA
- Ntrk2: located in, IDA (part of esophagus muscularis) PMID:11083466
- Nudt14: is active in, ISS | located in, IEA
- Odc1: is active in, IDA PMID:16916800 | located in, IDA PMID:16916800
- Ofcc1: located in, IDA PMID:19766735
- Omp: is active in, IBA | located in, TAS PMID:10094125; IDA (part of neuron; part of nasal cavity) PMID:16805845
- Omt2a: located in, TAS PMID:8608859
- Omt2b (oocyte maturation, beta): located in, TAS PMID:8608859
- Oplah: is active in, IBA | located in, ISS; IEA
- Ostm1: is active in, IBA | located in, IDA PMID:12627228
- Otog: located in, IDA PMID:9405633
- Pabpn1: is active in, IDA PMID:34904664 | located in, TAS
- Pacrg: is active in, IBA | located in, IDA PMID:14532270; IEA; ISO
- Pacsin2: located in, IDA PMID:10431838
- Pam: located in, TAS PMID:10219055
- Pank1: is active in, IDA PMID:10625688; IBA | located in, IDA PMID:23152917; IEA; ISO
- Pank2: is active in, IBA | located in, IDA (part of brain) PMID:17825826; IDA PMID:23152917; IEA; ISO
- Pank4 (pantothenate kinase 4): is active in, IBA; ISO PMID:35896750
- Papss1: is active in, ISO; ISO PMID:22242175 | located in, IEA
- Papss2: is active in, ISO; ISO PMID:10657990; ISO PMID:22242175
- Parg: located in, IMP PMID:15282315; ISO
- Park7 (Parkinson disease (autosomal recessive, early onset) 7): located in, IDA (part of striatum; part of substantia nigra; part of cerebral cortex) PMID:15944198; IDA PMID:20969476; IDA PMID:22555455; IEA; 1 more
- Parp1: is active in, ISS; ISO | located in, IEA
- Parp14: is active in, ISO PMID:27796300 | located in, IEA; ISO
- Pcbp1: is active in, IMP PMID:8697449 | located in, IEA; ISO
- Pcbp2 (poly(rC) binding protein 2): is active in, ISO PMID:24843120 | located in, ISO
- Pck1: is active in, IDA PMID:19458124; IBA; ISO | located in, IDA PMID:19458124; TAS; IEA; ISO
- Pctp: located in, IDA PMID:19405909; IEA
- Pdc (phosducin): located in, TAS PMID:8224906; IEA
- Pdcd11: located in, IDA PMID:10229231
- Pdcd6ip (programmed cell death 6 interacting protein): located in, IDA PMID:9880530; IEA
- Pde1b: located in, IEA; ISO | part of, ISS
- Pde2a: is active in, IBA | located in, IDA PMID:17329248; IDA PMID:19632989; ISO
- Pde3a (phosphodiesterase 3A, cGMP inhibited): is active in, IBA; ISO | located in, IDA PMID:23008439; IEA; ISO | part of, IEA
- Pde4a: located in, IDA PMID:23008439; IEA; ISO
- Pde4b (phosphodiesterase 4B, cAMP specific): located in, IDA PMID:23008439; ISO
- Pdxk: is active in, IMP PMID:31935373; IBA; ISO PMID:238769; ISO PMID:6036925 | located in, IEA
- Pdxp: is active in, IBA; ISO PMID:1322411; ISO PMID:15580268 | located in, ISS; IEA; ISO
- Pdzd11: is active in, ISO PMID:21183659 | located in, ISS; ISO
- Peli2: located in, IDA PMID:16831874
- Pex5: is active in, ISS; IBA; ISO | located in, TAS; IEA; ISO
- Pex7: is active in, IBA; ISO | located in, IDA (part of fibroblast) PMID:9090381; IEA; ISO
- Pfdn2: located in, TAS PMID:9630229; IEA; ISO
- Pfkfb1 (6-phosphofructo-2-kinase/fructose-2,6-biphosphatase 1): is active in, IBA; ISO PMID:12230553; ISO PMID:2856848
- Pfkl (phosphofructokinase, liver, B-type): located in, IDA PMID:2521854
- Pfkm: is active in, IDA PMID:21347706; IDA PMID:2521854 | located in, IDA PMID:2521854
- Pfkp: located in, IDA PMID:2521854; IEA; ISO
- Pgam1: is active in, IDA PMID:23512986; IBA; ISO | located in, IEA; ISO
- Pgam2: is active in, IDA PMID:32035422; IBA
- Pgd: is active in, IDA PMID:5360673; IBA
- Pgk1: is active in, IDA PMID:33274589; IDA PMID:4262895; IBA; ISO | located in, IEA; ISO
- Phactr1: located in, IDA PMID:22976292
- Phgdh: is active in, IDA PMID:14645240; IDA PMID:4284887 | located in, ISO
- Phpt1: is active in, IBA | located in, IDA PMID:18656514; ISO
- Pik3ap1: is active in, IBA | located in, IDA PMID:22187458
- Pik3r1: located in, IDA PMID:16043515; TAS
- Pikfyve: located in, IDA PMID:11112776
- Pin1: is active in, IBA | located in, IDA PMID:22645310; IEA; ISO
- Pip5k1a: located in, IDA (part of brain) PMID:20622009; IEA; ISO
- Pip5k1b: located in, IDA (part of brain) PMID:20622009; IEA
- Pip5k1c: located in, IDA (part of brain) PMID:20622009; IEA; ISO
- Pitpna: located in, IDA PMID:7654206; TAS; ISS; IEA; 1 more
- Pklr: is active in, IDA PMID:30150719 | located in, TAS
- Pkm: is active in, IDA PMID:25565206 | located in, IEA; ISO
- Pla2g4a: is active in, IBA | located in, IDA PMID:10946309; IDA (part of fibroblast) PMID:17293613; IEA; ISO
- Pla2g4f (phospholipase A2, group IVF): is active in, IBA | located in, IDA (part of fibroblast) PMID:17293613; IEA
- Plaat3: located in, IDA PMID:33854238; IEA; ISO
- Plcd1: located in, IDA PMID:15899900
- Plcg2: located in, IMP PMID:10925250; TAS
- Plch1: located in, IDA PMID:15702972
- Plekha5: is active in, IBA | located in, IDA PMID:22037487; IEA; ISO
- Plin1 (perilipin 1): located in, IDA (part of heart) PMID:16571721
- Plin2: is active in, IBA | located in, IDA (part of heart) PMID:16571721; TAS
- Plin5: is active in, IBA | located in, IDA (part of heart) PMID:16571721
- Plscr1: located in, IDA PMID:17590392; ISO
- Pml: located in, IDA PMID:21030605
- Pmm2: is active in, IDA PMID:27053713; IBA | located in, IEA; ISO
- Pmvk: is active in, ISO; ISO PMID:11725955 | located in, ISS; IEA; ISO
- Pnp (purine-nucleoside phosphorylase): is active in, IDA PMID:109081; IDA PMID:8064675; IDA PMID:819300; IBA | located in, IDA (part of enucleate erythrocyte) PMID:109081; IDA (part of enucleate erythrocyte) PMID:3925939; IDA (part of enucleate erythrocyte) PMID:6407470; IDA (part of enucleate erythrocyte) PMID:7918681; 2 more
- Pnpla2: is active in, IDA (part of hepatic stellate cell) PMID:25732851 | located in, IDA PMID:17074755
- Pnpo: is active in, IDA PMID:9601034
- Pparg: located in, IDA PMID:12163159; IDA PMID:15164767
- Ppip5k1: is active in, IBA | located in, ISS; IEA; ISO; ISO PMID:17690096
- Ppip5k2: is active in, IBA | located in, ISS; IEA; ISO PMID:17690096
- Ppm1a: is active in, IBA | located in, IDA PMID:23088624; IEA; ISO
- Ppm1b: is active in, IBA | located in, IDA PMID:23088624; IEA; ISO
- Ppp1r16a: located in, TAS PMID:11336659
- Ppp1r17: located in, TAS PMID:9920894
- Ppp1r3c: is active in, IDA PMID:9045612
- Ppp2ca: is active in, IBA; IEA; ISO | located in, IDA PMID:12885400; IDA PMID:23840384
- Ppp2r1a: is active in, IBA | located in, IDA PMID:12885400; TAS
- Ppp3ca: is active in, IBA | located in, IDA (part of brain) PMID:12617961; NAS PMID:22343722; NAS PMID:28126489; TAS; 1 more
- Ppp3cb: located in, NAS PMID:22343722; NAS PMID:28126489; TAS; IEA; 1 more
- Ppp3cc: located in, NAS PMID:22343722; NAS PMID:28126489
- Ppp3r1: located in, NAS PMID:22343722; NAS PMID:28126489; TAS; IEA
- Ppp3r2: located in, NAS PMID:22343722; NAS PMID:28126489
- Ppp5c: is active in, IBA | located in, IDA PMID:12885400; IEA; ISO
- Ppp6c: located in, IEA; ISO PMID:16769727
- Prdx4 (peroxiredoxin 4): is active in, IBA | located in, IDA PMID:21835919; IEA; ISO
- Prdx6: is active in, IBA | located in, IDA (part of peritoneal macrophage) PMID:12732627; ISO
- Prkaa2: is active in, IDA PMID:30201684 | located in, TAS; ISO
- Prkaca: is active in, IDA PMID:29967033; IBA | located in, TAS
- Prkar1a: is active in, IDA PMID:33185461; IBA
- Prkca: is active in, IDA (part of macrophage) PMID:21083424 | located in, TAS; ISO
- Prkce: located in, IDA (part of heart) PMID:11884367; IEA; ISO
- Prkch: located in, IDA PMID:21346190
- Prkd1: is active in, IBA | located in, IDA PMID:11239398; IEA; ISO
- Prkn: is active in, IBA | located in, IEA; ISS; ISO
- Prmt3: located in, IDA PMID:15473865; IEA
- Prps1: is active in, IDA PMID:30379953
- Prps2: is active in, IDA PMID:26175007
- Prrc2a: is active in, IBA | located in, IDA PMID:30514900; IDA PMID:36964127; IEA; ISO
- Prx (periaxin): located in, IDA PMID:9488714
- Prxl2b: is active in, IDA PMID:18006499 | located in, IDA (part of motor neuron; part of spinal cord) PMID:18006499; TAS
- Psat1: is active in, IDA PMID:4284887 | located in, IEA; ISO
- Psen2: located in, IDA PMID:9535056
- Psme4: located in, IDA PMID:23706739; IEA
- Psph: is active in, IDA PMID:4284887 | located in, IEA; ISO
- Pstk: is active in, ISO PMID:8890909 | located in, TAS
- Pstpip2: located in, IDA PMID:9804836
- Pter: is active in, IDA PMID:39112712 | located in, IEA
- Ptges: is active in, ISO PMID:18682561
- Ptges2: is active in, IDA PMID:12835322 | located in, IDA PMID:12050152; IEA; ISO
- Ptges3: is active in, IDA PMID:12835322; IBA
- Ptgr1: is active in, ISO PMID:24853774 | located in, ISO
- Ptgs2os: located in, IDA (part of bone marrow macrophage) PMID:23907535
- Ptp4a2: is active in, IDA PMID:11447212
- Ptpn11: is active in, IDA PMID:7523381; IDA PMID:9422771 | located in, TAS; IEA; ISO
- Ptpn12: located in, IDA PMID:7772023
- Pts (6-pyruvoyl-tetrahydropterin synthase): is active in, IDA PMID:12734191
- Pycard: located in, IDA PMID:11139337; TAS; IEA; ISO
- Pycr3: is active in, ISO PMID:23024808 | located in, ISS; IEA; ISO
- Qki: is active in, ISO | located in, IEA
- Qprt: is active in, IDA PMID:23096007
- Rab7: located in, IDA PMID:23708524
- Rabggta: is active in, IDA PMID:18161010; ISO PMID:8513495
- Rabggtb: is active in, IDA PMID:18161010; ISO PMID:8513495
- Raf1: is active in, IBA | located in, TAS PMID:10329666; IEA; ISO
- Rap2a: located in, IDA PMID:19061864
- Rap2b: located in, IDA PMID:19061864; IEA; ISO
- Rap2c: located in, IDA PMID:19061864
- Rapgef1: located in, TAS; IDA PMID:23542788
- Rapgef4: is active in, IDA PMID:11056535 | located in, IDA PMID:11056535; IEA; ISO
- Rasgrf1: located in, IDA PMID:17135267
- Rbks: is active in, IBA; ISO PMID:22558177
- Rbm8a: located in, NAS PMID:21289489
- Rbp2: is active in, IDA (part of enterocyte; part of small intestine) PMID:25992653; IBA
- Rbx1: located in, IDA PMID:12140560; TAS
- Rela: located in, IDA PMID:11931770; IEA; ISO
- Relb: located in, IDA PMID:11931770; IEA; ISO
- Repin1: located in, IDA PMID:20727851; IEA
- Rest: located in, IDA PMID:21199191; IEA; ISO
- Rfk: is active in, IDA PMID:28402850; ISO PMID:6246391
- Rgs13: located in, IDA PMID:12193720
- Rgs2: located in, IMP PMID:19127022; IEA; ISO
- Rhoa: is active in, IBA; ISO | located in, IDA PMID:11877460; TAS PMID:7888179; ISO; IEA
- Rimkla: is active in, IDA PMID:20657015 | located in, IEA
- Rimklb (ribosomal modification protein rimK-like family member B): is active in, IDA PMID:20657015 | located in, IEA
- Riox2: located in, IDA (part of T cell) PMID:19561615
- Rn4.5s: located in, IDA PMID:2431280
- Rnf115: is active in, IBA | located in, IDA PMID:12972561
- Rnf31: located in, IDA PMID:14678832; IEA
- Rpe: is active in, IDA PMID:5360673; IBA
- Rpia: is active in, IDA PMID:5360673 | located in, IEA
- Rps3a1: is active in, IBA | located in, IDA PMID:10713066; TAS; IEA; ISO
- Samsn1: located in, IDA PMID:20478393
- Sars1: is active in, IDA PMID:1894009; IBA | located in, IDA PMID:1918033; ISS; IEA; ISO
- Scly: is active in, IDA PMID:10692412 | located in, IEA
- Scnn1a (sodium channel, nonvoltage-gated 1 alpha): located in, IDA (part of metanephros) PMID:21413931; ISO
- Secisbp2: is active in, IDA PMID:24274065
- Sephs2: is active in, IDA PMID:39324953 | located in, IEA
- Sepsecs: is active in, IDA PMID:1622399 | located in, IEA; ISO
- Sfn: is active in, ISS; IEA; ISO | located in, TAS; ISO
- Sh3glb1: located in, IEA; ISO; ISO PMID:11259440
- Sirt1: is active in, IDA PMID:21701047; ISO | located in, IEA; ISO
- Sirt5: is active in, IBA | located in, IDA PMID:23806337; IEA; ISO
- Skap1: is active in, IBA | located in, IDA PMID:17403904; ISO
- Skp1: located in, IDA PMID:12140560; TAS
- Slc12a3: located in, IDA PMID:10516289
- Slc25a54: located in, IDA (part of spermatid) PMID:22792342
- Slc2a1 (solute carrier family 2 (facilitated glucose transporter), member 1): located in, IDA PMID:18511518
- Slc2a4: located in, IDA PMID:18511518
- Sms: is active in, IDA PMID:21809077 | located in, IEA
- Smyd2: located in, IDA PMID:20305823; IEA
- Snapin (SNAP-associated protein): located in, IDA (part of liver) PMID:15102850; IEA

GO term: cytosol
The part of the cytoplasm that does not contain organelles but which does contain other particulate matter, such as protein complexes.
Identifier: GO:0005829
Parent terms: is a cellular anatomical structure; part of cytoplasm
Child terms with annotated genes: phosphopyruvate hydratase complex (4); steroid hormone aporeceptor complex (1); chaperonin-containing T-complex (9); hemoglobin complex (9); 6-phosphofructokinase complex (3); ribonucleoside-diphosphate reductase complex (3); guanylate cyclase complex, soluble (3); IkappaB kinase complex (6); cytosolic ribosome (119); cytosolic proteasome complex (7); TSC1-TSC2 complex (3); cytosolic aryl hydrocarbon receptor complex (1); apoptosome (4); 6-phosphofructo-2-kinase/fructose-2,6-biphosphatase complex (3); canonical inflammasome complex (22); ER membrane insertion complex (12); Las1 complex (1); ripoptosome (6); presynaptic cytosol (51); postsynaptic cytosol (52); mCRD-mediated mRNA stability complex (6); non-canonical inflammasome complex (1); sulfurtransferase complex (7); GLI-SUFU complex (4)
